Organism: Homo sapiens
Source: miEAA, miRPathDB GO Biological process mature

microRNAs (12):
- hsa-miR-378a-3p
- hsa-miR-494-3p
- hsa-miR-125b-1-3p
- hsa-miR-5003-5p
- hsa-miR-130a-3p
- hsa-miR-148a-3p
- hsa-miR-186-5p
- hsa-miR-550a-3p
- hsa-miR-214-3p
- hsa-miR-451a
- hsa-miR-135a-5p
- hsa-miR-138-5p

microRNA set: regulation of telomerase activity
